# shortened pr interval

Organism: Homo sapiens
Source: Harmonizome dataset GWASdb SNP-Phenotype Associations
Set type: phenotype
Association: gene-phenotype associations by manual GWAS curation
Measurement: genetic association by data aggregation from genome-wide association and other genetic association studies

Reduced time for the PR interval (beginning of the P wave to the beginning of the QRS complex). In adults, normal values are 120 to 200 ms long. (Human Phenotype Ontology, HP_0005165)

Genes (16):
SCN10A, SCN5A, CAV1, ARHGAP24, TBX5, MEIS1, ITGA9, WNT11, NKX2-5, SAMD3, MICAL2, MYO3A, VWC2L, BCL6, MAGI1, MFSD2A

Link: http://jjwanglab.org/gwasdb/gwasdb2/gwasdb2/go_trait/HP:0005165
